histone methyltransferase activity (GO:0042054)
Danio rerio, FishEnrichr library GO Molecular Function 2018

Set type: genes annotated to a Gene Ontology molecular function

Genes (20):
carm1, carm1l, eed, fbl, kmt5aa, LOC556054, men1, ntmt1, prdm13, prmt1, prmt2, prmt3, prmt5, prmt6, prmt7, prmt8b, prmt9, setd7, suz12a, suz12b
